nervous system development (GO:0007399)
Danio rerio, FishEnrichr library GO Biological Process 2018

Set type: genes annotated to a Gene Ontology biological process

Genes (51):
- ap1s1 (adaptor related protein complex 1 subunit sigma 1)
- barhl2 (BarH like homeobox 2)
- bcor (BCL6 corepressor)
- btbd3a (BTB domain containing 3a)
- btbd3b (BTB domain containing 3b)
- cdk10 (cyclin dependent kinase 10)
- chac1 (ChaC glutathione specific gamma-glutamylcyclotransferase 1)
- dpf1 (double PHD fingers 1)
- dpf2 (double PHD fingers 2)
- dpf3 (double PHD fingers 3)
- draxina (dorsal inhibitory axon guidance protein a)
- fezf2 (FEZ family zinc finger 2)
- fgf8a (fibroblast growth factor 8a)
- fxr1 (FMR1 autosomal homolog 1)
- fxr2 (FMR1 autosomal homolog 2)
- gba2 (glucosylceramidase beta 2)
- get3 (guided entry of tail-anchored proteins factor 3, ATPase)
- glra4a (glycine receptor, alpha 4a)
- glrx2 (glutaredoxin 2)
- hapln2 (hyaluronan and proteoglycan link protein 2)
- hapln3 (hyaluronan and proteoglycan link protein 3)
- hapln4 (hyaluronan and proteoglycan link protein 4)
- kifbp (kinesin family binding protein)
- LOC103910042 (transcription factor Sox-14)
- ncanb (neurocan b)
- neo1a (neogenin 1a)
- nr6a1a (nuclear receptor subfamily 6, group A, member 1a)
- nr6a1b (nuclear receptor subfamily 6, group A, member 1b)
- p2rx3a (purinergic receptor P2X, ligand-gated ion channel, 3a)
- prdm14 (PR domain containing 14)
- prdm1a (PR domain containing 1a, with ZNF domain)
- prdm1c (PR domain containing 1c, with ZNF domain)
- ptpro (protein tyrosine phosphatase receptor type O)
- qtman (queuosine-tRNA mannosyltransferase)
- rapsn (receptor-associated protein of the synapse, 43kD)
- rbfox3a (RNA binding fox-1 homolog 3a)
- rbfox3b (RNA binding fox-1 homolog 3b)
- rtn4b (reticulon 4b)
- scinla (scinderin like a)
- shank1 (SH3 and multiple ankyrin repeat domains 1)
- shank2b (SH3 and multiple ankyrin repeat domains 2b)
- shha (sonic hedgehog signaling molecule a)
- smarca4a (SWI/SNF related BAF chromatin remodeling complex subunit ATPase 4a)
- sox10 (SRY-box transcription factor 10)
- sox2 (SRY-box transcription factor 2)
- sox3 (SRY-box transcription factor 3)
- sox5 (SRY-box transcription factor 5)
- sox6 (SRY-box transcription factor 6)
- tjp1b (tight junction protein 1b)
- tmem260 (transmembrane protein 260)
- wnt8a (wingless-type MMTV integration site family, member 8a)
